microRNA set: GO2000463 positive regulation of excitatory postsynaptic membrane potential
Species: Rattus norvegicus
Database: miEAA, miRWalk GO mature

microRNAs (3):
rno-miR-494-3p, rno-miR-132-3p, rno-miR-21-5p
